Organism: Homo sapiens
Source: Enrichr library Rare Diseases AutoRIF ARCHS4 Predictions
Set type: genes associated with a disease
Resource: https://amp.pharm.mssm.edu/geneshot/

Genes (200):
ACTN1, CTSK, ZC3H7B, IBSP, TAOK2, EPB41L2, THBS2, PXDC1, ASPN, FBRS, INF2, SSC5D, TMEM259, CALD1, COL18A1, MMP11, LOXL2, H6PD, SERPINF1, LAMB2, CKAP4, SUPT6H, COL4A2, HDLBP, CPSF1,
COL6A3, ADGRA2, RUSF1, TRAM2, LASP1, FKBP10, NID1, CARM1, TLN1, LAMB1, RCN3, ZNF469, LENG8, P4HB, PPP1R12C, TPM4, SCRIB, PRRX1, CTHRC1, CABIN1, LRP1, CYB5R3, MXRA8, TNRC18, SDF4,
POLR2A, ISY1-RAB43, MOGS, MGAT1, NOMO1, SPARC, LOX, SERPINF2, LMF2, GAA, AKT1, SKI, SLC39A13, CCN2, ITIH3, KHNYN, ATN1, ADAMTS2, MXRA5, ITIH2, ZYX, ADAMTS7, COL6A2, PPP6R2, ZNF865,
COL6A1, MYO9B, FSTL1, CDC42BPB, POFUT2, C1R, SNX33, EMILIN1, COL5A2, ASGR2, ATRN, ERF, EVC, CHPF, TTYH3, LRP10, LAMC1, ACTN4, GNAI2, SLC39A7, CNOT12, CIC, TBC1D2B, CTDSP1, TNS3,
PBX2, NCOR2, SH3BP4, TGOLN2, AEBP1, SH3RF3, LMO7, CDH11, ANTXR1, AGT, C1S, SLC12A4, GPC1, SH3PXD2B, MFGE8, SERPINH1, LZTS2, MMP14, COL12A1, KIRREL1, LRRC15, CTDSP2, LTBP1, OLFML2B, BGN,
NFE2L1, TIMP2, ARHGEF17, A2M, ANGPTL2, PLXNB2, COL5A1, APP, TMEM63B, BMP1, PLCG1, COL3A1, NDST1, PPARD, CHAD, TRIM8, EFEMP2, SCARF2, LUM, COL27A1, ARFGAP1, MRC2, FBN1, PCOLCE, PRKCSH,
SORBS3, MINK1, PACS1, RRBP1, TFE3, HTRA1, SELENON, SEC61A1, ACIN1, CHPF2, TEX261, PDGFRB, MTSS2, CDC42EP1, VASN, NUCB1, HEG1, LOXL1, CEMIP2, INPPL1, C4A, SFRP4, SEPTIN9, PTPN23, LAMP1,
ECM1, ITGB5, CREB3L1, PXDN, ATXN2L, COL16A1, LTBP3, PTK7, SLC38A10, DVL3, PDLIM7, MYH9, SNRNP70, COL1A2, ATXN7L3, FN1, SF1, ABL1, TM9SF4, SH3PXD2A, CAPNS1, FURIN, SCAF1, ARHGEF11, PLOD1

Set: Metatropic dwarfism
